GO term: quaternary ammonium group binding
Species: Mus musculus
Database: Gene Ontology annotations
Description: Binding to a quaternary ammonium group, including glycine betaine, choline, carnitine and proline. A quaternary ammonium group is any compound that can be regarded as derived from ammonium hydroxide or an ammonium salt by replacement of all four hydrogen atoms of the NH4+ ion by organic groups.
Identifier: GO:0050997
Synonyms: quaternary amine binding
Parent terms: is a small molecule binding
Child terms with annotated genes: thiamine pyrophosphate binding (8); phosphatidylcholine binding (29)
Aspect: molecular function
Evidence codes: IEA electronic annotation; ISO sequence orthology

Genes annotated directly (4):
- Chrna4 (cholinergic receptor, nicotinic, alpha polypeptide 4): enables, ISO
- Chrna2 (cholinergic receptor nicotinic alpha 2 subunit): enables, ISO; IEA
- Chrm3 (cholinergic receptor, muscarinic 3, cardiac): enables, ISO
- Chrnb2 (cholinergic receptor nicotinic beta 2 subunit): enables, ISO

Further genes annotated to more specific terms (37):
- Chmp3 (charged multivesicular body protein 3)
- Pitpnb (phosphatidylinositol transfer protein, beta)
- Chmp2a (charged multivesicular body protein 2A)
- Pitpna (phosphatidylinositol transfer protein, alpha)
- Jchain (immunoglobulin joining chain)
- Ogdhl (oxoglutarate dehydrogenase-like)
- Apoa2 (apolipoprotein A-II)
- Abca1 (ATP-binding cassette, sub-family A member 1)
- Tkt (transketolase)
- Esyt1 (extended synaptotagmin-like protein 1)
- Tktl2 (transketolase-like 2)
- Rasgrp1 (RAS guanyl releasing protein 1)
- Vdac1 (voltage-dependent anion channel 1)
- Vdac2 (voltage-dependent anion channel 2)
- Aldob (aldolase B, fructose-bisphosphate)
- Nf1 (neurofibromin 1)
- Pitpnm1 (phosphatidylinositol transfer protein, membrane-associated 1)
- Pctp (phosphatidylcholine transfer protein)
- Esyt3 (extended synaptotagmin-like protein 3)
- Ighm (immunoglobulin heavy constant mu)
- Pltp (phospholipid transfer protein)
- Dhtkd1 (dehydrogenase E1 and transketolase domain containing 1)
- Apoa4 (apolipoprotein A-IV)
- Gpr12 (G-protein coupled receptor 12)
- Esyt2 (extended synaptotagmin-like protein 2)
- Gpr119 (G-protein coupled receptor 119)
- Pitpnm2 (phosphatidylinositol transfer protein, membrane-associated 2)
- Scarb2 (scavenger receptor class B, member 2)
- Tktl1 (transketolase-like 1)
- Ogdh (oxoglutarate (alpha-ketoglutarate) dehydrogenase (lipoamide))
- Pcyt1b (phosphate cytidylyltransferase 1, choline, beta isoform)
- Serpina5 (serine (or cysteine) peptidase inhibitor, clade A, member 5)
- Apoa5 (apolipoprotein A-V)
- Pcyt1a (phosphate cytidylyltransferase 1, choline, alpha isoform)
- Hacl1 (2-hydroxyacyl-CoA lyase 1)
- Rpe65 (retinal pigment epithelium 65)
- Hacl2 (2-hydroxyacyl-CoA lyase 2)
